GO term: sno(s)RNA catabolic process
Species: Rattus norvegicus
Database: Gene Ontology annotations
Description: The chemical reactions and pathways resulting in the breakdown of snoRNA, small nucleolar RNA, any of a class of small RNAs that are associated with the eukaryotic nucleus as components of small nucleolar ribonucleoproteins.
Identifier: GO:0016077
Synonyms: sno(s)RNA breakdown; sno(s)RNA catabolism; sno(s)RNA degradation
Parent terms: is a RNA catabolic process; is a sno(s)RNA metabolic process
Child terms with annotated genes: nuclear polyadenylation-dependent snoRNA catabolic process (2)
Aspect: biological process
Evidence codes: IBA biological aspect of ancestor; ISO sequence orthology

Genes annotated directly (2):
- Nudt16l2 (nudix hydrolase 16 like 2): involved in, IBA
- Nudt16 (nudix hydrolase 16): involved in, IBA; ISO

Shown not to apply (1):
- Nudt16l1 (nudix hydrolase 16 like 1): involved in, IBA

Further genes annotated to more specific terms (2):
Zcchc7 Exosc10
